electron transport chain
Saccharomyces cerevisiae S288C, Gene Ontology annotations

A process in which a series of electron carriers operate together to transfer electrons from donors to any of several different terminal electron acceptors.

Identifier: GO:0022900
Parent terms: is a generation of precursor metabolites and energy
Child terms with annotated genes: respiratory electron transport chain (45); P450-containing electron transport chain (1)
Aspect: biological process
Evidence codes: IBA biological aspect of ancestor; IEA electronic annotation

Genes annotated directly (5):
- CIR2 (electron-transferring-flavoprotein dehydrogenase): involved in, IEA; IBA
- COX2 (cytochrome c oxidase subunit 2): involved in, IEA
- SDH9 (succinate dehydrogenase SDH9): involved in, IEA
- YAH1 (adrenodoxin): involved in, IBA
- SDH1 (succinate dehydrogenase flavoprotein subunit SDH1): involved in, IEA

Further genes annotated to more specific terms (41):
BI4 QCR2 AI4 TAZ1 QCR10 BI2 SDH3 AI3 RIP1 SHH3 SHH4 BI3 AIF1 SDH4 YFH1 COX9 SDH2 CYC7 AI5_ALPHA QCR9 COX13 COX1 COX3 COX6 COX7
COX4 NDI1 QCR8 MTC3 COX5A CYC1 PSD1 SDH5 COR1 COX8 QCR7 CYT1 COX12 QCR6 COB COX5B
